Organism: Mus musculus
Source: miEAA, NPInter mature

microRNAs (4):
mmu-miR-423-3p, mmu-miR-384-3p, mmu-miR-29b-3p, mmu-miR-29c-3p

microRNA set: NONMMUG043962
